Transcription factor: DMBX1 (diencephalon/mesencephalon homeobox 1)
Species: Homo sapiens
Database: ChEA3 tissue library, innate immunity
Content: genes co-expressed with the factor in samples of this tissue

Co-expressed genes (300):
CTD-2542C24.2, RP11-364B6.2, FAM238B, RP11-77H9.1, C8orf74, PPP1R14D, RP11-347J14.4, CEP164P1, RP11-346I3.2, ESAM, CTD-2568A17.1, SLC23A3, CEACAM22P, PANO1, DPPA3, TULP1, EPS15P1, NFX1, HMGB1P8, DBIL5P2, RP11-95J11.1, LRRC37A7P, SPDYE2B, XRCC6P2, NR1I3,
RP11-472B18.1, UNC45B, DND1P1, ST13P5, ART4, SLC36A2, ART3, BCL2L15, RP11-175P19.2, USP29, POU6F2, PRORSD1P, RPS26P56, RPL36AP13, OR11A1, TMEM213, GFRAL, CYP17A1, RP11-432M8.18, CNBD2, RPS12P20, RPS6P7, PIGFP2, MTND5P5, RP11-209M4.1,
ANKFN1, RNF43, IGSF1, COX6B2, STRIP1, DRC5, PABPC1P11, RP11-236P24.1, KLF2P4, HMGB1P7, OR2AO1P, FAM90A16, FAM90A18, FAM90A19, FAM90A9, EEF1DP6, OR11H12, RP11-1060J15.3, RP11-142L1.3, CCDC187, CTD-2643K12.1, PCGF7P, SRMP2, DPH7, HMGB1P16,
SHLD2P2, CH17-60O17.7, RP11-678D18.1, MROH2B, KRTAP9-6, RP11-1084A12.1, DAO, RPS3AP41, RP11-111H13.1, NMD3P1, RP11-151H2.3, RP11-677M14.6, RPL32P26, PRICKLE3, XBP1P1, OR11H13P, RP11-480N24.4, RP5-1009N12.1, TBX4, OTP, MBD3L3, CLEC3A, RASSF9, SH2D6, CDC20B,
IGKV1-9, TSACC, L1TD1, FBXO27, LYG2, RP11-73E6.2, RPS11P6, TEX12, RP11-383F6.1, GVQW1, RP11-834C11.7, UCP3, LGSN, FTLP15, RPS6P16, PCDHGA5, TMEM191C, AC003006.7, RP11-809N8.5, GPX2, AC007969.5, TPTE2P6, ZSCAN21, ZNF790, PRR29,
GDNF, ADIPOQ, RP11-50E11.2, EIF3EP2, OBSCN-AS1, RP11-586D19.1, ZPBP2, WDR93, RP11-766H1.1, INGX, CDH15, ZNF460, ARHGAP42P4, MATN1, OR2A7, AC055733.1, RPL3L, TEDDM1, MOV10L1, CLDN9, TRAV29DV5, RP13-585F24.1, FAM90A24, RP11-564A8.4, EHMT1,
TEX11, CTC-281F24.3, SMIM31, C1orf167, MAGEB10, AL049794.1, FTOP1, NME9, MYO18B, BCO2, THAP12P9, FLJ42102, C6orf141, FFAR1, VWC2, SYPL2, TOP3A, KNG1, ZNF611, PKD2L2, BMS1P17, AGAP10P, SYCE2, KCNJ12, CFAP65,
PON3, CASP14, SPMIP5, NANOG, RP5-961K14.2, ALOX15P2, TMC2, TM4SF20, SLC6A14, RP11-767N6.2, CH17-60O17.11, IGHVII-44-2D, MTCO1P25, PRR23C, CYCSP42, NOS2P3, UGT2A1, AC005176.2, ZNF559, SOSTDC1, RP11-69L16.5, UBE2Q2P1, TYW1, RP11-290L7.5, PRSS40A,
CTD-2179L22.1, SERINC4, RP11-810O3.2, GLRXP3, RP11-10L12.2, FAM50B, ADAMTS7P4, WFDC3, RPSAP18, RAX2, GDF5, SPDYE8, NWD1, ZNF286B, TTC16, SMURF2P1, GTF2IP7, ITGA2B, ZRSR2P1, HERPUD2, MRLN, CTB-159G17.4, INCA1, FAM74A4, SNTN,
CD300LD, SPPL2B, FBXO24, RP1L1, SLC22A25, BSND, DFFB, NOXO1, LINC02898, PCCA, CES3, RP1-34L19.1, RP5-867C24.1, IYD, UNC13C, GOT2P2, EMBP1, GFOD2, ANAPC4, IARS2P1, SERPINB11, ZMYM5, ZC3H12B, RPL13AP20, RP3-499B10.3,
FABP2, ASB16, FUT2BP, RP3-340H11.2, VN1R2, RP1-76C18.1, SPDYE10, COL20A1, CTD-2301A4.3, CIAO3, ACSF3, OR6K1P, PYHIN1, MTRNR2L13, RP11-464D20.2, RHBG, CYP4F3, RP11-153I24.5, CDHR4, TREML2, AC096775.2, RP11-209A2.1, RP11-1016B18.1, H3C6, CTRL,
CYP4A11, CKLF-CMTM1, WDR72, RPL23AP55, WFDC11, RIPPLY3, NPAP1P2, VRTN, ITFG2, RFTN1P1, MTND6P18, ITGA10, FAM9C, MBLAC1, PRND, SMIM22, RP11-64D22.1, GIPR, CPN2, RPL5P4, PPIAP29, ZNF221, TFF2, RPSAP49, ARGFXP2
